Organism: Homo sapiens
Source: DisGeNET, all sources
Class: Disease or Syndrome

Score 0.3 or more (1):
- ANKRD26 (ankyrin repeat domain 26)

Score below 0.1, mostly text-mined (9):
RUNX1, MYH9, MASTL, ETV6, FLI1, ITGB3, PF4, PTPA, TPO

Disease: THROMBOCYTOPENIA 2 (disorder)
UMLS: C1861185
